FLUTAMIDE
Homo sapiens, Probes & Drugs

Targets (28):
- LMNA (lamin A/C): biochemical pActivity 7.1
- CYP2C19 (cytochrome P450 family 2 subfamily C member 19): biochemical pActivity 5.0
- CES2 (carboxylesterase 2): biochemical pActivity 5.64
- AR (androgen receptor): antagonist; biochemical pActivity 5.43; cellular pActivity 5.94; drug target
- CYP1A2 (cytochrome P450 family 1 subfamily A member 2): biochemical pActivity 6.5
- AADAC (arylacetamide deacetylase): biochemical pActivity 5.54
- CYP3A4 (cytochrome P450 family 3 subfamily A member 4): biochemical pActivity 5.3
- CHRM1 (cholinergic receptor muscarinic 1): biochemical pActivity 5.18; cellular pActivity 5.24
- GLA (galactosidase alpha): biochemical pActivity 4.9
- ABCB11 (ATP binding cassette subfamily B member 11): biochemical pActivity 4.2; cellular pActivity 4.21
- NFO: biochemical pActivity 6.05
- HTR4 (5-hydroxytryptamine receptor 4): biochemical pActivity 5.26
- HTT (huntingtin): biochemical pActivity 4.8
- NR1I2 (nuclear receptor subfamily 1 group I member 2): antagonist
- ALDH1A1 (aldehyde dehydrogenase 1 family member A1): biochemical pActivity 4.4
- CYP2C9 (cytochrome P450 family 2 subfamily C member 9): biochemical pActivity 4.9
- FTL (ferritin light chain): biochemical pActivity 4.4
- KCNH2 (potassium voltage-gated channel subfamily H member 2): biochemical pActivity 5.6
- ADORA3 (adenosine A3 receptor): biochemical pActivity 4.69
- RORC (RAR related orphan receptor C): biochemical pActivity 4.6
- AMPC: biochemical pActivity 6.2
- MAPK1 (mitogen-activated protein kinase 1): biochemical pActivity 4.4
- ADRA1A (adrenoceptor alpha 1A): cellular pActivity 5.04
- TBXA2R (thromboxane A2 receptor): cellular pActivity 4.97
- ALOX15 (arachidonate 15-lipoxygenase): biochemical pActivity 4.4
- AHR (aryl hydrocarbon receptor): agonist
- PMP22 (peripheral myelin protein 22): biochemical pActivity 4.02
- HTR6 (5-hydroxytryptamine receptor 6): cellular pActivity 4.92
